hdac6
Homo sapiens, Harmonizome dataset GeneRIF Biological Term Annotations

histone deacetylase 6. Histones play a critical role in transcriptional regulation, cell cycle progression, and developmental events. Histone acetylation/deacetylation alters chromosome structure and affects transcription factor access to DNA. The protein encoded by this gene belongs to class II of the histone deacetylase/acuc/apha family. It contains an internal duplication of two catalytic domains which appear to function independently of each other. This protein possesses histone deacetylase activity and represses transcription. [provided by RefSeq, Jul 2008] (NCBI Entrez Gene Database, 10013)

Set type: biological term
Association: gene-biological term associations from literature-supported statements describing functions of genes
Measurement: association by literature curation

Genes (55):
ADAMTS1, AHR, ATXN3, AURKA, BECN1, BIRC5, CLIP1, CREB1, CTNNB1, CTTN, DYSF, EGFR, EIF5A, ELAVL1, EP300, ERBB2, FNTA, FUS, GRK2, HDAC6, HMGA1, HMOX1, HSP90AA1, KAT5, KDR,
KRAS, LCOR, MAP1LC3B, MAPT, MIIP, MIR22, MIR433, MIR548M, MYC, MYD88, NEDD9, NR3C1, PARK7, PRDX1, PRDX2, PRKCA, PRKN, PROM1, PTGS2, RAD23B, RUNX2, SIRT2, SQSTM1, STIM1, STUB1,
TARDBP, TGFB1, TPPP, UBD, XBP1
